# combined oxidative phosphorylation deficiency 22

Organism: Rattus norvegicus
Source: Rat Genome Database disease ontology annotations
Evidence codes: ISO sequence orthology

A combined oxidative phosphorylation deficiency that has material basis in homozygous or compound heterozygous mutation in the ATP5A1 gene on chromosome 18q21.1.

Genes annotated directly (1):
- Atp5f1a (ATP synthase F1 subunit alpha): ISO from OMIM; ISO from ClinVar PMID:23599390

Identifier: DOID:0111498
Synonyms: COXPD22
Parent terms: is a autosomal recessive disease; is a combined oxidative phosphorylation deficiency
